Gene set: Focal adhesion
Species: Homo sapiens
Database: Enrichr library BioPlanet 2019
Set type: genes taking part in a curated pathway
Resource: https://tripod.nih.gov/bioplanet/

Genes (233):
ACTB, ACTG1, ACTN1, ACTN2, ACTN3, ACTN4, AKT1, AKT2, AKT3, ARAF, ARHGAP35, ARHGAP5, BAD, BCAR1, BCL2, BIRC2, BIRC3, BLK, BRAF, CAPN1, CAPN2, CAV1, CAV2, CAV3, CCND1,
CCND2, CCND3, CDC42, CHAD, COL11A1, COL11A2, COL1A1, COL1A2, COL2A1, COL3A1, COL4A1, COL4A2, COL4A4, COL4A6, COL5A1, COL5A2, COL5A3, COL6A1, COL6A2, COL6A3, COL6A6, COMP, CRK, CRKL, CTNNB1,
DIAPH1, DOCK1, EFCAB13, EGF, EGFR, ELK1, ERBB2, FARP2, FGR, FLNA, FLNB, FLNC, FLT1, FLT4, FN1, FYN, GRB2, GSK3B, HCK, HGF, HRAS, IBSP, IGF1, IGF1R, ILK,
ITGA1, ITGA10, ITGA11, ITGA2, ITGA2B, ITGA3, ITGA4, ITGA5, ITGA6, ITGA7, ITGA8, ITGA9, ITGAD, ITGAE, ITGAL, ITGAM, ITGAV, ITGAX, ITGB1, ITGB2, ITGB3, ITGB4, ITGB5, ITGB6, ITGB7,
ITGB8, JUN, KDR, LAMA1, LAMA2, LAMA3, LAMA4, LAMA5, LAMB1, LAMB2, LAMB3, LAMB4, LAMC1, LAMC2, LAMC3, LOC100418883, MAP2K1, MAP2K2, MAP2K3, MAP2K5, MAP2K6, MAPK1, MAPK10, MAPK12, MAPK3,
MAPK4, MAPK6, MAPK7, MAPK8, MAPK9, MET, MYL10, MYL11, MYL12A, MYL12B, MYL2, MYL5, MYL6, MYL7, MYL9, MYLK, MYLK2, MYLK3, PAK1, PAK2, PAK3, PAK4, PAK5, PAK6, PARVA,
PARVB, PARVG, PDGFA, PDGFB, PDGFC, PDGFD, PDGFRA, PDGFRB, PDPK1, PELO, PGF, PIK3CA, PIK3CB, PIK3CD, PIK3CG, PIK3R1, PIK3R2, PIK3R3, PIK3R4, PIK3R5, PIP5K1C, PPP1CA, PPP1CB, PPP1CC, PPP1R12A,
PRKCA, PRKCB, PRKCG, PTEN, PTK2, PTK6, PXN, RAC1, RAC2, RAC3, RAF1, RAP1A, RAP1B, RAP1BL, RAPGEF1, RASGRF1, RELN, RHOA, RHOB, ROCK1, ROCK2, SHC1, SHC2, SHC3, SHC4,
SOS1, SOS2, SPP1, SRC, SRMS, STYK1, TESK2, THBS1, THBS2, THBS3, THBS4, TLN1, TLN2, TNC, TNK1, TNK2, TNN, TNR, TNXB, TXK, VASP, VAV1, VAV2, VAV3, VCL,
VEGFA, VEGFB, VEGFC, VEGFD, VTN, VWF, XIAP, ZYX
